RMTs methylate histone arginines
Homo sapiens, miEAA, miRPathDB Reactome mature

microRNAs (25):
hsa-miR-1-3p, hsa-miR-1276, hsa-miR-1293, hsa-miR-146a-3p, hsa-miR-193b-3p, hsa-miR-194-5p, hsa-miR-206, hsa-miR-324-5p, hsa-miR-328-3p, hsa-miR-34a-5p, hsa-miR-361-3p, hsa-miR-363-5p, hsa-miR-4483, hsa-miR-4766-5p, hsa-miR-5004-3p, hsa-miR-5693, hsa-miR-615-3p, hsa-miR-6745, hsa-miR-6748-5p, hsa-miR-6756-5p, hsa-miR-6766-5p, hsa-miR-6822-3p, hsa-miR-760, hsa-miR-8057, hsa-miR-92a-3p
